Organism: Drosophila melanogaster
Source: Alliance of Genome Resources disease annotations
Evidence codes: IEA electronic annotation

Associated genes (1):
- Rab3-GAP (Rab3 GTPase activating protein): implicated via orthology, IEA based on RAB3GAP2 (Hsa)

Disease: Warburg micro syndrome 2
A Warburg micro syndrome that has material basis in autosomal recessive inheritance of homozygous or compound heterozygous mutation in the RAB3GAP2 gene on chromosome 1q41.
Identifier: DOID:0110717
Synonyms: MICRO SYNDROME 2; WARBM2
Parent terms: is a Warburg micro syndrome
